Organism: Homo sapiens
Source: Enrichr library Rare Diseases AutoRIF ARCHS4 Predictions
Set type: genes associated with a disease
Resource: https://amp.pharm.mssm.edu/geneshot/

Genes (200):
ABCA7, AC013264.1, ADAM8, ADCY7, ADGRE2, ADGRE5, AKNA, ALOX5, AOAH, AP5B1, APBB1IP, ARAP1, ARHGAP25, ARHGAP27, ARHGAP30, ARHGAP4, ARHGAP45, ARHGAP9, ARHGEF1, ARHGEF2, ARID5A, ARRB2, ATP2A3, BCL3, CARD11,
CARMIL2, CCDC69, CCDC88B, CCDC88C, CD37, CD4, CD48, CD53, CDC42SE1, CHST11, CORO1A, CORO7, CRTC2, CSF2RB, CSK, CTSS, CYTH1, CYTH4, DEF6, DENND1C, DENND4B, DOCK2, DOCK8, DOK3, EFHD2,
EHBP1L1, EHD1, ELF4, ELL, EML3, ETS1, EVI2B, FAM53B, FBRS, FGD3, FGR, FMNL1, FNBP1, GBP2, GMIP, GNAI2, GPSM3, GRK2, GRK6, HCK, HCLS1, HLA-A, HLA-B, HLA-E, IKZF1,
IL10RA, IL16, IL17RA, IL4R, IL6R, INPP5D, IRF1, IRF5, ITGAL, ITGAX, JAK3, KDM2A, KIAA0040, KLF13, LAPTM5, LCP1, LCP2, LGALS9, LILRB1, LILRB2, LILRB3, LITAF, LRCH4, LSP1, LYN,
MAN2B1, MAP4K1, MLLT6, MOB3A, MPEG1, MX2, MYO1F, MYO1G, MYO9B, NADK, NBEAL2, NCF1, NCF1B, NCF1C, NCF2, NCKAP1L, NFKB1, NFKB2, NLRC5, NOD2, OGFR, PACS1, PARP10, PARP14, PARVG,
PIK3AP1, PIK3CD, PIK3R5, PILRA, PLCB2, PLEKHA2, PPM1M, PPP1R18, PPP6R1, PRKCD, PSD4, PTK2B, PTPN6, PTPRC, RAC2, RAPGEF1, RASA3, RASAL3, RASGRP2, RASSF5, RCSD1, RELB, RELT, RHOG, RIN3,
RIPOR2, RNF213, RPS6KA1, RUNX3, SASH3, SBNO2, SELPLG, SH3BP1, SIPA1, SLC12A6, SMAP2, SPI1, SSH2, STAT5A, STAT5B, STAT6, STK10, STK4, STK40, STX11, STXBP2, SUN2, TAGAP, TAP1, TBC1D10C,
TCIRG1, TEP1, TFEB, TGFB1, THEMIS2, TLN1, TLR2, TLR8, TMC6, TMC8, TNFRSF14, TNFRSF1B, TNIP1, TRAF1, TRANK1, TRAPPC10, TRIM22, TRIM25, TYK2, UNC13D, VASP, VAV1, VSIR, WAS, WIPF1

Gene set: Lymphoma large-cell
